Gene set: positive regulation of fertilization (GO:1905516)
Species: Caenorhabditis elegans
Database: WormEnrichr library Coexpression Predicted GO Biological Process 2018
Set type: genes predicted for the term from their co-expression with genes already linked to it

Genes (200):
acl-8, acly-2, agef-1, ama-1, apc-17, arid-1, C01F1.6, cand-1, cars-1, cdc-37, cdc-48.1, cdc-48.2, cdk-12, cdk-2, ced-3, cept-2, cgh-1, chc-1, clh-5, clk-2, cmtr-1, cogc-1, cogc-4, copa-1, copb-1,
copb-2, cpb-1, cpb-3, cpg-1, cpg-2, csr-1, cul-3, cye-1, cyld-1, cyp-31A2, dab-1, dagl-2, daz-1, ddl-2, dhhc-7, dhhc-8, dna-2, dog-1, dro-1, ect-2, eel-1, efa-6, egl-45, ego-2, elli-1,
erfa-3, F22G12.4, F26F2.7, F44E7.4, farl-11, fkb-6, fzr-1, gap-3, gfat-1, gfat-2, gla-3, gld-1, gld-4, glh-2, glp-1, gpa-16, hcp-1, hcp-2, hcp-4, hecd-1, him-6, hpo-11, hpo-9, hrde-1, hrpk-1,
hsp-1, hsp-4, hsp-6, hsp-90, ife-3, ifet-1, ima-2, ima-3, imb-3, ints-1, K12D12.5, kars-1, kca-1, kin-4, lat-1, let-711, lin-36, lin-41, lin-45, luc-7L3, M04F3.5, marc-6, mars-1, max-2, mel-28,
mex-1, mex-5, mrp-4, mrp-7, msh-6, mut-7, nhl-2, nmy-2, nos-1, nos-3, npp-14, npp-3, npp-7, npp-9, nprt-1, ntl-2.2, ntl-3, pad-1, par-3, par-4, pcf-11, pifk-1A, pigk-1, pigw-1, pitr-1,
plk-2, ppfr-4, pph-5, ppw-1, prg-1, psme-4, puf-3, puf-5, puf-8, pup-2, pygl-1, R06F6.8, rde-12, rga-3, rga-4, rle-1, rme-2, rnp-8, rpn-1, rpn-2, rpn-6.2, rrf-3, scc-2, scc-3, sdha-2,
sec-16A.1, sec-23, sec-31, sel-5, sep-1, set-9, smc-4, snf-6, snrp-200, spe-39, spk-1, sqv-1, sqv-5, sut-2, T04A8.7, T05H10.1, T09F3.2, taf-6.2, tars-1, tat-3, tat-5, tbc-2, tbc-20, tbcd-1, thum-1,
top-3B, tsg-101, tsn-1, uba-1, uba-2, vbh-1, vps-35, wago-4, wars-1, wee-1.3, wip-1, wrn-1, wve-1, xpc-1, xpd-1, xpf-1, Y41D4A.4, Y57A10A.31, Y59C2A.2, zipt-7.1, ZK858.6, znfx-1, zwl-1, zyg-8, zyg-9
